Organism: Dictyostelium discoideum
Source: Gene Ontology annotations
Aspect: cellular component
Evidence codes: IBA biological aspect of ancestor; ISS sequence or structural similarity

Genes annotated directly (1):
- DDB_G0277033 (SWIRM domain-containing protein): part of, ISS; IBA

Genes annotated directly: part of, IBA (5):
DDB_G0281039 DDB_G0291798 arpD snf12-1 snf12-2

GO term: SWI/SNF complex
A SWI/SNF-type complex that contains 8 to 14 proteins, including both conserved (core) and nonconserved components; contains the ATPase product of the yeast SNF2 or mammalian SMARCA4/BAF190A/BRG1 gene, or an ortholog thereof.
Identifier: GO:0016514
Synonyms: SWI-SNF complex
Parent terms: is a SWI/SNF superfamily-type complex
